Organism: Bos taurus
Source: Gene Ontology annotations
Aspect: molecular function
Evidence codes: IBA biological aspect of ancestor; IEA electronic annotation; ISS sequence or structural similarity

Genes annotated directly (5):
- TPGS1 (tubulin polyglutamylase complex subunit 1): enables, IBA
- TTLL1 (TTL family tubulin polyglutamylase complex subunit L1): enables, IBA; IEA
- TTLL4 (tubulin tyrosine ligase like 4): enables, IBA; IEA
- TTLL6 (tubulin tyrosine ligase like 6): enables, IBA
- TTLL9 (tubulin tyrosine ligase like 9): enables, ISS; IBA; IEA

GO term: tubulin-glutamic acid ligase activity
Catalysis of the posttranslational transfer of one or more glutamate residues to the gamma-carboxyl group(s) of one or more specific glutamate residues on a tubulin molecule.
Identifier: GO:0070740
Synonyms: tubulin glutamylase activity; tubulin-glutamate ligase activity
Parent terms: is a protein-glutamic acid ligase activity
